microRNA set: GO0030016 myofibril
Species: Homo sapiens
Database: miEAA, miRWalk GO mature

microRNAs (49):
- hsa-miR-324-5p
- hsa-miR-335-5p
- hsa-miR-1227-3p
- hsa-miR-30a-5p
- hsa-miR-505-3p
- hsa-miR-23a-3p
- hsa-miR-122-5p
- hsa-miR-26b-5p
- hsa-miR-361-5p
- hsa-miR-423-5p
- hsa-miR-877-3p
- hsa-miR-155-5p
- hsa-miR-15a-5p
- hsa-miR-30c-5p
- hsa-miR-92a-3p
- hsa-let-7e-5p
- hsa-miR-149-5p
- hsa-miR-1226-3p
- hsa-let-7a-5p
- hsa-miR-221-3p
- hsa-miR-99b-3p
- hsa-miR-10a-5p
- hsa-miR-10b-5p
- hsa-miR-99b-5p
- hsa-miR-1180-3p
- hsa-miR-1-3p
- hsa-miR-222-3p
- hsa-miR-320a-3p
- hsa-miR-877-5p
- hsa-miR-30e-5p
- hsa-miR-935
- hsa-miR-484
- hsa-miR-326
- hsa-miR-342-3p
- hsa-miR-34a-5p
- hsa-miR-130b-5p
- hsa-miR-769-3p
- hsa-miR-1307-3p
- hsa-miR-99a-5p
- hsa-miR-126-3p
- hsa-let-7b-5p
- hsa-miR-193b-3p
- hsa-miR-744-5p
- hsa-miR-331-3p
- hsa-miR-652-3p
- hsa-miR-328-3p
- hsa-miR-21-5p
- hsa-miR-197-3p
- hsa-miR-16-5p
